Gene group: Heterogeneous nuclear ribonucleoproteins (HNRNP)
Species: Homo sapiens
Database: HGNC gene groups
Description: Heterogeneous nuclear ribonucleoproteins (hnRNPs) are complexes of RNA and protein present in the cell nucleus during gene transcription and subsequent post-transcriptional modification of the newly synthesized RNA (pre-mRNA). The presence of the proteins bound to a pre-mRNA molecule serves as a signal that the pre-mRNA is not yet fully processed and therefore not ready for export to the cytoplasm. Since most mature RNA is exported from the nucleus relatively quickly, most RNA-binding protein in the nucleus exist as heterogeneous ribonucleoprotein particles. After splicing has occurred, the proteins remain bound to spliced introns and target them for degradation.  hnRNPs are also integral to the 40s subunit of the ribosome and therefore important for the translation of mRNA in the cytoplasm. However, hnRNPs also have their own nuclear localization sequences (NLS) and are therefore found mainly in the nucleus. Though it is known that a few hnRNPs shuttle between the cytoplasm and nucleus, immunofluorescence microscopy with hnRNP-specific antibodies shows nucleoplasmic localization of these proteins with little staining in the nucleolus or cytoplasm. This is likely because of its major role in binding to newly transcribed RNAs. High-resolution immunoelectron microscopy has shown that hnRNPs localize predominantly to the border regions of chromatin, where it has access to these nascent RNAs.The proteins involved in the hnRNP complexes are collectively known as heterogeneous ribonucleoproteins. They include protein K and polypyrimidine tract-binding protein (PTB), which is regulated by phosphorylation catalyzed by protein kinase A and is responsible for suppressing RNA splicing at a particular exon by blocking access of the spliceosome to the polypyrimidine tract. hnRNPs are also responsible for strengthening and inhibiting splice sites by making such sites more or less accessible to the spliceosome. Cooperative interactions between attached hnRNPs may encourage certain splicing combinations while inhibiting others. References: PMID:27215579.
Identifier: HGNC group 1950

Members (26):
FUS, HNRNPA0, HNRNPA1, HNRNPA1L2, HNRNPA2B1, HNRNPA3, HNRNPAB, HNRNPC, HNRNPD, HNRNPDL, HNRNPF, HNRNPH1, HNRNPH2, HNRNPH3, HNRNPK, HNRNPL, HNRNPLL, HNRNPM, HNRNPR, HNRNPU, PCBP1, PCBP2, PTBP1, PTBP2, RBMX,
SYNCRIP
